Heliocidaris erythrogramma: curated Gene Ontology annotations
Source: UniProt-GOA
Evidence codes: ISS sequence or structural similarity

ATP hydrolysis activity (molecular function, GO:0016887)
- P53463 (Actin, cytoskeletal): enables, ISS
- P69002 (Actin CyI, cytoplasmic): enables, ISS
